Organism: Mus musculus
Source: CellMarker 2.0
Tissue: Skin
Condition: Melanoma

Marker genes (3):
- Cd14 (CD14 antigen): experiment (PMID 30462277)
- Cd68 (CD68 antigen): experiment (PMID 30462277)
- Itgam (integrin alpha M): experiment (PMID 30462277)

Cell type: Monocyte, Skin, Melanoma
Cell Ontology: CL:0000576
Papers: scFTD-seq: freeze-thaw lysis based, portable approach toward highly distributed single-cell 3' mRNA profiling. Nucleic acids research 2019 (PMID 30462277)
